Organism: Mus musculus
Source: miEAA, GO Annotations indirect mature

microRNAs (94):
mmu-miR-466l-5p, mmu-miR-144-3p, mmu-miR-148a-3p, mmu-miR-26a-5p, mmu-miR-152-3p, mmu-miR-290a-5p, mmu-miR-329-3p, mmu-miR-25-3p, mmu-miR-32-5p, mmu-miR-3090-3p, mmu-miR-301b-3p, mmu-miR-1298-5p, mmu-miR-687, mmu-miR-128-3p, mmu-miR-568, mmu-miR-15a-5p, mmu-miR-471-3p, mmu-miR-466q, mmu-miR-504-5p, mmu-miR-301a-3p, mmu-miR-19b-3p, mmu-miR-362-3p, mmu-miR-124-3p, mmu-miR-343, mmu-miR-34b-5p,
mmu-miR-672-3p, mmu-miR-200c-3p, mmu-miR-3071-5p, mmu-miR-466j, mmu-miR-214-3p, mmu-miR-466d-5p, mmu-miR-377-3p, mmu-miR-3473c, mmu-miR-132-3p, mmu-miR-669c-3p, mmu-miR-344e-3p, mmu-miR-17-5p, mmu-miR-486a-5p, mmu-miR-7b-5p, mmu-miR-467f, mmu-miR-466i-3p, mmu-miR-217-5p, mmu-miR-216a-5p, mmu-miR-344d-3p, mmu-miR-27b-3p, mmu-miR-365-3p, mmu-miR-324-5p, mmu-miR-466f-3p, mmu-miR-499-5p, mmu-miR-1955-5p,
mmu-miR-369-3p, mmu-miR-24-3p, mmu-miR-292a-5p, mmu-miR-3059-5p, mmu-miR-21a-5p, mmu-miR-696, mmu-miR-374b-5p, mmu-miR-466k, mmu-miR-101a-3p, mmu-miR-19a-3p, mmu-miR-466i-5p, mmu-miR-3473a, mmu-miR-466m-5p, mmu-miR-181a-5p, mmu-miR-664-3p, mmu-miR-18a-5p, mmu-miR-466n-5p, mmu-miR-367-3p, mmu-miR-466f-5p, mmu-miR-26b-5p, mmu-miR-1897-5p, mmu-miR-449a-5p, mmu-miR-30b-5p, mmu-miR-494-3p, mmu-miR-669m-5p,
mmu-miR-10b-5p, mmu-miR-92b-3p, mmu-miR-23a-5p, mmu-miR-27a-3p, mmu-miR-9-5p, mmu-miR-326-3p, mmu-miR-125b-5p, mmu-miR-410-3p, mmu-miR-488-3p, mmu-miR-335-3p, mmu-miR-466g, mmu-miR-363-3p, mmu-miR-92a-3p, mmu-miR-339-5p, mmu-miR-466h-5p, mmu-miR-20a-5p, mmu-miR-205-5p, mmu-let-7b-5p, mmu-miR-10a-5p

microRNA set: dentate gyrus development (GO:0021542)
